Disease: Gallbladder Disease 1
Species: Mus musculus
Database: Rat Genome Database disease ontology annotations
Identifier: DOID:9004618
Synonyms: CHOLELITHIASIS, LOW PHOSPHOLIPID-ASSOCIATED; GBD1; LPAC
Parent terms: is a gallbladder disease; is a Gallstones
Evidence codes: IAGP association of genotype and phenotype; ISO sequence orthology

Genes annotated directly (2):
- Abcb4 (ATP-binding cassette, sub-family B member 4): IAGP from MouseDO; ISO from ClinVar PMID:11313316; ISO from OMIM; 1 more
- Pot1a (protection of telomeres 1A): ISO PMID:28643740
